Transcription factor: ESRRB (estrogen related receptor beta)
Species: Homo sapiens
Database: ChEA3 tissue library, endocrine glands
Content: genes co-expressed with the factor in samples of this tissue

Co-expressed genes (300):
CYP2C19, HMGN1P14, B3GAT2, PLD5, STK31, UBTFL11, EEF1A1P31, MOGAT3, HNF4A, SPATA4, RNF122, DDX4, MARCHF6, APOOL, AC000367.1, CFAP251, LMOD3, TCL1B, DPPA3, DIS3L, LYPD4, WIPF3, RPS6KA6, MYADML, RP11-680E19.1,
KCNJ15, KAT7, RP11-43P5.1, RP1-34L19.1, BTN3A2, KLRK1, RASGEF1B, RBFOX3, NCALD, STK33P1, PRRG3, DAW1, PDCD4, BUB1B, SINHCAFP3, NOG, ST8SIA1, GMFB, FGF23, KNL1, ZNF302, SLC3A1, ITPRIPL1, KCNJ2, PCDHGA10,
CNKSR2, RP3-499B10.3, SCYL3, RP11-462B18.1, MYOG, HEPACAM, HIF3A, RP11-324H7.1, SLC25A48, RP11-113I24.1, CHMP4B, BMPR1B, SLC2A4, GPR83, FZD7, RP13-492C18.2, MLLT3, RPL23AP15, RNF168, PAX5, ARHGEF26, SEPTIN12, USP8, VENTX, CPEB1,
RBM20, GPR35, MAST4, EFNA5, AC006509.7, MAEL, FAM124A, BTBD7P1, CD300E, DNAJB5P1, RP13-93L13.2, LRRC4C, BUB3P1, AL353898.1, RPSAP48, AIPL1, CELF4, FGF8, RP11-111M22.2, TEX11, GRIN2A, SLC7A3, AC073055.2, VRK3, RPGRIP1,
UBE2N, HS3ST3B1, ZNF688, RP11-44M6.3, TAT, TNFSF13B, RP11-694O4.1, SMIM31, NOX4, IL5RA, LLNLF-187D8.1, GPR85, PHACTR1, KCNH6, LPIN3, DNAJC28, RBM22P2, MACC1, TTC17, AC005086.2, GRM3, ZBTB8A, NMUR1, ZNG1E, GDPGP1,
CLDN11, ZNF26, GJD2, DEPDC4, SENP7, SCGB2A2, RP11-38O23.4, PLEKHA3, GYPE, RPL12P13, MIXL1, CACNA1A, KHDC3L, BUB1, RP11-617J18.1, C10orf67, PDGFA, CDX1, HS3ST1, RP11-484L7.1, ANKRD55, LIPH, GPM6A, GRIN3B, ADAMTS4,
ATAD3C, MAFF, EYA1, GFOD1, TMPRSS12, RP11-290O12.1, SLITRK2, DPP6, LYRM1, NR6A1, TPM4P1, BPNT1, BNIP3P28, ARID5B, MTND4P6, LPAR4, DNAH3, SCN11A, TPH1, RP11-312J18.5, SUSD5, LIN28A, LPAR3, LCMT2, CHST5,
SPIB, SP110, AKAP5, AC091493.1, RP11-217O12.1, KCNJ3, HTATSF1P1, RHOXF2B, NTNG1, IL1RAPL1, LIN52, TRIM71, KLF17, CD47, IL10, CARMIL1, NPM1P25, OTC, AC008686.1, FAM162B, CCNDBP1, MTFMT, RP11-254G11.1, NPY, SPINK9,
NPM1P39, RP11-270C12.3, PLAG1, MS4A10, ATP5F1EP2, CYP4F3, BACH2, RP11-473P24.2, DPPA4, GBP1P1, MARCKSL1P2, C3orf70, KLB, MYO15A, CCDC170, THRB, FOXP1, PPM1K, RBM46, GPM6B, PRAME, TUBB8, ARHGAP42P5, MTHFD2P1, CDH19,
RP11-350G24.2, NPFF, RP11-82H13.2, PKP2, H2AC1, RP11-354K4.1, RAD54L2, ANKS1B, LUZP4, CDIN1, GCNT4, DNAAF6, DAZL, DDX43, VAV1, FTH1P20, CEP41, RRN3P3, RP5-1198O20.5, PTGIR, ONECUT3, SLC7A14, AK9, RHEBL1, MYO3B,
AURKB, RP11-257K9.8, CPAP, STMP1, KSR2, NKX3-1, ZNF395, PCDHB1, ZNG1C, RP11-29O13.1, ZNF16, RP11-64B16.2, TTC39C, SCIN, RPL34P1, SHROOM1, ANKRD1, RP11-93O17.2, TTPAL, NPAP1, NPFFR1, GTF2H5, DNAH12, PEX11A, ZIM3,
RAB12, SENP2, PRXL2C, PRRT2, FBXO27, DLX6, SRGAP1, RIGI, SLC60A2P1, ATP8B3, DNMT3A, ZNF732, RP11-566K19.12, LRRC69, CLDN18, KCNMB1, KLLN, USP32P2, TCL1A, MTND4P13, PRCP, AC007040.11, USP9YP3, MORN3, EMX2
